mhc class ii protein complex
Homo sapiens, Harmonizome dataset GO Cellular Component Annotations 2015

A transmembrane protein complex composed of an MHC class II alpha and MHC class II beta chain, and with or without a bound peptide or polysaccharide antigen. (Gene Ontology, GO_0042613)

Link: http://amigo.geneontology.org/amigo/term/GO:0042613
Set type: cellular component

Genes (14):
- HLA-DMB (major histocompatibility complex, class II, DM beta)
- HLA-DRB3 (major histocompatibility complex, class II, DR beta 3)
- HLA-DRB4 (major histocompatibility complex, class II, DR beta 4)
- HLA-DPB1 (major histocompatibility complex, class II, DP beta 1)
- HLA-DPA1 (major histocompatibility complex, class II, DP alpha 1)
- HLA-DOB (major histocompatibility complex, class II, DO beta)
- HLA-DOA (major histocompatibility complex, class II, DO alpha)
- HLA-DRB5 (major histocompatibility complex, class II, DR beta 5)
- HLA-DRA (major histocompatibility complex, class II, DR alpha)
- HLA-DQB1 (major histocompatibility complex, class II, DQ beta 1)
- HLA-DRB1 (major histocompatibility complex, class II, DR beta 1)
- HLA-DQA2 (major histocompatibility complex, class II, DQ alpha 2)
- HLA-DQB2 (major histocompatibility complex, class II, DQ beta 2)
- CD74 (CD74 molecule)
